Organism: Mus musculus
Source: CellMarker 2.0
Tissue: Intestine
Condition: normal

Marker genes (7):
- Agr2 (anterior gradient 2): experiment (PMID 30886411, 31019301)
- Clca1 (chloride channel accessory 1): experiment (PMID 34031373)
- Keratin polypeptide 20: experiment (PMID 16608857)
- Klf4 (Kruppel-like transcription factor 4 (gut)): experiment (PMID 31213556)
- Muc2 (mucin 2): experiment (PMID 30886411, 31019301, 31213556, 32467605, 33306673)
- Relm-β: experiment (PMID 31213556)
- Tff3 (trefoil factor 3, intestinal): experiment (PMID 30886411, 31019301, 31213556)

Cell type: Goblet cell, Intestine
Cell Ontology: CL:0000160
Papers: Keratin 20 serine 13 phosphorylation is a stress and intestinal goblet cell marker. The Journal of biological chemistry 2006 (PMID 16608857) | Scalable analysis of cell-type composition from single-cell transcriptomics using deep recurrent learning. Nature methods 2019 (PMID 30886411) | Single-cell transcriptomes of the regenerating intestine reveal a revival stem cell. Nature 2019 (PMID 31019301) | Bifidobacterium dentium Fortifies the Intestinal Mucus Layer via Autophagy and Calcium Signaling Pathways. mBio 2019 (PMID 31213556) | The RNA-binding protein tristetraprolin regulates RALDH2 expression by intestinal dendritic cells and controls local Treg homeostasis. Mucosal immunology 2020 (PMID 32467605) | Distinct populations of crypt-associated fibroblasts act as signaling hubs to control colon homeostasis. PLoS biology 2020 (PMID 33306673) | Clump sequencing exposes the spatial expression programs of intestinal secretory cell. Nature communications 2021 (PMID 34031373)
